GO term: mitotic recombination-dependent replication fork processing
Species: Dictyostelium discoideum
Database: Gene Ontology annotations
Description: Replication fork processing that includes recombination between DNA near the arrested fork and homologous sequences. Proteins involved in homologous recombination are required for replication restart.
Identifier: GO:1990426
Synonyms: homologous recombination-dependent replication fork processing; mitotic recombination involved in collapsed replication fork processing; mitotic recombination involved in recovery from replication fork arrest; mitotic recombination involved in recovery from replication fork stalling
Parent terms: is a replication fork processing; is a mitotic DNA replication maintenance of fidelity
Aspect: biological process
Evidence codes: IEA electronic annotation

Genes annotated directly (2):
- DDB_G0273139 (hypothetical protein): involved in, IEA
- DDB_G0273611 (hypothetical protein): involved in, IEA
